Hepatitis C virus Envelope glycoprotein E2 (HCV NS1)
Therapeutic Target Database, clinical trial target

Gene: HCV NS1
Synonyms: Hepacivirus polyprotein
Function: NS5B is an RNA-dependent RNA polymerase that plays an essential role in the virus replication.

Drugs by highest clinical status
Phase 2: MBL-HCV1 (modulator)
Phase 1: XTL-6865 (modulator)
Terminated: HuMax-HepC
